Sodium/solute symporter
Homo sapiens, Harmonizome dataset InterPro Predicted Protein Domain Annotations

Link: https://www.ebi.ac.uk/interpro/entry/IPR001734
Set type: protein domain
Association: protein-protein domain associations by sequence similarity to domain signatures
Measurement: association by computational motif search

Genes (11):
SLC5A1, SLC5A10, SLC5A11, SLC5A12, SLC5A2, SLC5A4, SLC5A5, SLC5A6, SLC5A7, SLC5A8, SLC5A9
